# JEG-3_cell

Organism: Homo sapiens
Source: Enrichr library Jensen TISSUES
Set type: genes or proteins expressed in a tissue or cell type
Resource: http://tissues.jensenlab.org/

Genes (21):
CREB1, CSH1, CSH2, CYP11A1, CYP19A1, ETS2, GCM1, GNRHR, HLA-C, HLA-E, HLA-G, HSD17B1, LINC00629, MIR503HG, NR5A1, PSG3, PSG5, SLC16A2, STARD7, TRERF1, ZNHIT2
